cellular zinc ion homeostasis (GO:0006882)
Caenorhabditis elegans, WormEnrichr library Coexpression Predicted GO Biological Process 2018

Set type: genes predicted for the term from their co-expression with genes already linked to it

Genes (124):
T04B8.5, ech-5, lpr-1, gas-1, gsnl-1, F36H9.5, ZC434.9, mans-2, dpy-5, cept-1, spl-1, bus-24, twk-18, haf-4, Y18H1A.9, got-1.2, unc-15, K02G10.5, R07E3.1, bre-1, dpy-13, soc-2, tnt-3, fut-8, C38H2.2,
aqp-7, aat-6, atgp-1, etfa-1, pfut-1, C14H10.3, ptr-4, Y47G6A.19, eff-1, apm-1, nhx-8, dpy-4, vha-12, lev-11, mdh-2, sams-1, acn-1, srpa-72, sdha-1, Y32F6B.1, srf-3, F11E6.8, copg-1, unc-52, mca-2,
acy-3, C26C6.9, ceh-22, nekl-3, elo-3, ptb-1, ptr-18, lpr-4, gpx-5, nhx-2, dpy-18, vha-20, W03G11.3, mboa-1, abch-1, lgc-27, ctsa-3.1, blmp-1, vglu-2, pept-1, bckd-1B, pat-2, fce-1, sqt-2, vha-5,
lon-8, gbf-1, dpy-31, inx-16, glf-1, haf-9, daf-6, Y41D4A.4, agmo-1, lpr-6, grd-5, act-5, csq-1, asp-13, cbl-1, tdo-2, unc-43, nkb-3, sma-5, alp-1, F43B10.1, wah-1, ptr-1, bas-1, let-754,
F26E4.3, rrc-1, slc-36.2, pat-4, gly-5, mup-2, mlc-1, qua-1, nhx-9, rfip-1, mig-17, F35H10.10, bus-8, copb-1, mnr-1, bli-3, C05C8.7, epg-3, gck-3, set-27, B0205.4, sec-23, unc-83, tsp-14
